Organism: Homo sapiens
Source: Harmonizome dataset GWAS Catalog SNP-Phenotype Associations
Set type: phenotype
Association: gene-phenotype associations by manual GWAS curation
Measurement: genetic association by data aggregation from genome-wide association and other genetic association studies

Genes (25):
SMAD7, PITX1-AS1, TCF7L2, SRSF10P2, CABLES2, LAMA5, POLD3, LOC102723767, RHPN2, SLC22A3, CDH1, ZMIZ1-AS1, MYNN, NXN, LIMA1, CCND2, BICC1, LAMC1, TBX3, HSPA12A, DCBLD1, TPH2, WNK1, SYNJ2, CCDC190

Gene set: Colorectal cancer
A large intestine cancer that is located_in the colon and/or located_in the rectum. (Human Disease Ontology, DOID_9256)
Link: https://www.ebi.ac.uk/gwas/search?query=Colorectal cancer
